# protein activity: increased (aluminium trichloride)

Organism: Saccharomyces cerevisiae S288C
Source: Saccharomyces Genome Database phenotype annotations

Genes whose perturbation gives this phenotype (1):
- GSH1 (glutamate--cysteine ligase): null, classical genetics, 201% increase in CAT activity in the null mutant relative to an 83% increase in wt cells treated wit PMID:32730711; null, classical genetics, 250% increase in SOD activity in the null mutant relative to a 174% increase in wt cells treated wit PMID:32730711

Parent terms: is a protein activity: increased
